Organism: Homo sapiens
Source: miEAA, miRBase Chromosomes precursor

microRNAs (117):
hsa-mir-10b hsa-mir-1244-1 hsa-mir-1245a hsa-mir-1245b hsa-mir-1246 hsa-mir-1258 hsa-mir-128-1 hsa-mir-1285-2 hsa-mir-1301 hsa-mir-1302-3 hsa-mir-1302-4 hsa-mir-1471 hsa-mir-149 hsa-mir-153-1 hsa-mir-216a hsa-mir-216b hsa-mir-217 hsa-mir-2355 hsa-mir-2467 hsa-mir-26b hsa-mir-3125 hsa-mir-3126 hsa-mir-3127 hsa-mir-3128 hsa-mir-3129
hsa-mir-3130-1 hsa-mir-3130-2 hsa-mir-3131 hsa-mir-3132 hsa-mir-3133 hsa-mir-3606 hsa-mir-3679 hsa-mir-3681 hsa-mir-3682 hsa-mir-375 hsa-mir-4261 hsa-mir-4262 hsa-mir-4263 hsa-mir-4264 hsa-mir-4265 hsa-mir-4266 hsa-mir-4267 hsa-mir-4268 hsa-mir-4269 hsa-mir-4429 hsa-mir-4430 hsa-mir-4431 hsa-mir-4432 hsa-mir-4433a hsa-mir-4433b
hsa-mir-4434 hsa-mir-4435-1 hsa-mir-4435-2 hsa-mir-4436a hsa-mir-4436b-1 hsa-mir-4436b-2 hsa-mir-4437 hsa-mir-4438 hsa-mir-4439 hsa-mir-4440 hsa-mir-4441 hsa-mir-4444-1 hsa-mir-4757 hsa-mir-4765 hsa-mir-4771-1 hsa-mir-4771-2 hsa-mir-4772 hsa-mir-4773-1 hsa-mir-4773-2 hsa-mir-4774 hsa-mir-4775 hsa-mir-4776-1 hsa-mir-4776-2 hsa-mir-4777 hsa-mir-4778
hsa-mir-4779 hsa-mir-4780 hsa-mir-4782 hsa-mir-4783 hsa-mir-4784 hsa-mir-4785 hsa-mir-4786 hsa-mir-5000 hsa-mir-5001 hsa-mir-5192 hsa-mir-548ad hsa-mir-548ae-1 hsa-mir-548ba hsa-mir-548f-2 hsa-mir-548s hsa-mir-558 hsa-mir-559 hsa-mir-5590 hsa-mir-561 hsa-mir-562 hsa-mir-5696 hsa-mir-5702 hsa-mir-5703 hsa-mir-6071 hsa-mir-6512
hsa-mir-6513 hsa-mir-663b hsa-mir-6809 hsa-mir-6810 hsa-mir-6811 hsa-mir-6888 hsa-mir-7157 hsa-mir-7158 hsa-mir-7515 hsa-mir-7704 hsa-mir-7845 hsa-mir-8080 hsa-mir-8485 hsa-mir-933 hsa-mir-9500 hsa-mir-9899 hsa-mir-9986

microRNA set: Chromosome 2
